Compound: LINAGLIPTIN
Species: Homo sapiens
Database: Probes & Drugs

Targets (12):
- DPP9 (dipeptidyl peptidase 9): biochemical pActivity 4.0
- HRH2 (histamine receptor H2): biochemical pActivity 4.91
- GHSR (growth hormone secretagogue receptor): biochemical pActivity 5.28
- ADORA3 (adenosine A3 receptor): biochemical pActivity 4.58
- CHRM1 (cholinergic receptor muscarinic 1): biochemical pActivity 6.52; cellular pActivity 6.53
- POU2F1 (POU class 2 homeobox 1): cellular pActivity 4.37
- DPP4 (dipeptidyl peptidase 4): inhibitor; biochemical pActivity 9.0; cellular pActivity 9.0; drug target
- DPP8 (dipeptidyl peptidase 8): cellular pActivity 4.4
- CHRM3 (cholinergic receptor muscarinic 3): biochemical pActivity 5.19
- POU2F2 (POU class 2 homeobox 2): cellular pActivity 4.1
- FAP (fibroblast activation protein alpha): biochemical pActivity 7.05; cellular pActivity 6.39
- MC4R (melanocortin 4 receptor): biochemical pActivity 4.38
